RAD21 (Homo sapiens): relations recorded in MSigDB transcription factor motif sets

RAD21 has its expression controlled by FOXA1; FOXF2; FOXI1; FOXJ1; FOXO1; FOXO4; FOXQ1; GTF3A; MAZ; NRF1; YY1.